GO term: ERBB4-ERBB4 signaling pathway
Species: Rattus norvegicus
Database: Gene Ontology annotations
Description: The series of molecular signals initiated by binding of a ligand to the tyrosine kinase receptor ERBB4, followed by ligand-induced homodimerization of ERBB4 and transmission of the signal into the cell by the homodimeric ERBB4 complex. The pathway ends with regulation of a downstream cellular process, e.g. transcription.
Identifier: GO:0038138
Synonyms: ERBB4 homodimeric signaling pathway; ERBB4-ERBB4 signalling pathway; HER4-HER4 signaling pathway
Parent terms: is a ERBB4 signaling pathway
Aspect: biological process
Evidence codes: IEA electronic annotation; ISO sequence orthology

Genes annotated directly (7):
- Btc (betacellulin): acts upstream of or within, ISO | involved in, IEA; ISO
- Erbb4 (erb-b2 receptor tyrosine kinase 4): acts upstream of or within, ISO | involved in, ISO
- Ereg (epiregulin): acts upstream of or within, ISO | involved in, IEA; ISO
- Nrg1 (neuregulin 1): acts upstream of or within, ISO | involved in, ISO
- Nrg2 (neuregulin 2): involved in, ISO
- Nrg3 (neuregulin 3): involved in, ISO
- Nrg4 (neuregulin 4): involved in, ISO
